Organism: Saccharomyces cerevisiae S288C
Source: Gene Ontology annotations
Aspect: molecular function
Evidence codes: IEA electronic annotation

Genes annotated directly (1):
- COQ6 (putative N,N-dimethylaniline monooxygenase COQ6): enables, IEA

GO term: 2-methoxy-6-polyprenolphenol 4-hydroxylase activity
Catalysis of the reaction: 2-methoxy-6-(all-trans-polyprenyl)phenol + 2 reduced [2Fe-2S]-[ferredoxin] + O2 + 2 H+ = 2-methoxy-6-(all-trans-polyprenyl)benzene-1,4-diol + 2 oxidized [2Fe-2S]-[ferredoxin] + H2O.
Identifier: GO:0120538
Parent terms: is a oxidoreductase activity, acting on paired donors, with incorporation or reduction of molecular oxygen, reduced iron-sulfur protein as one donor, and incorporation of one atom of oxygen
